Set: RPL6
Species: Homo sapiens
Database: Enrichr library huMAP
Set type: proteins that physically interact with the named protein or belong to its complex
Resource: http://proteincomplexes.org/

Genes (49):
ATP5PO, EBNA1BP2, FAU, G3BP1, HNRNPC, HNRNPU, HSP90AB1, IGF2BP3, MTHFD1, MTHFD1L, NOLC1, PES1, RIOX2, RPF2, RPL10, RPL11, RPL13, RPL14, RPL21, RPL22, RPL26L1, RPL27, RPL27A, RPL3, RPL30,
RPL34, RPL36AL, RPL37, RPL39, RPL3L, RPLP2, RPS15, RPS15A, RPS20, RPS25, RPS27, RPS27A, RPS3, RPS3A, RPS4X, RPS5, RPS7, RPS8, RPS9, SND1, TSR1, TUFM, USP10, YBX1
